Neurofibromatosis
Homo sapiens, Enrichr library Rare Diseases GeneRIF ARCHS4 Predictions

Set type: genes associated with a disease
Resource: https://www.ncbi.nlm.nih.gov/gene/about-generif

Genes (200):
ABL1, ACIN1, ACTN4, ADIPOR2, AKT1, ANAPC2, ANKRD52, AP2B1, AP3D1, APH1A, ARHGAP35, ARHGEF11, ASXL1, ATN1, ATXN2L, ATXN7L3, BAG6, BCL9L, BLTP2, CALR, CANX, CARM1, CCAR2, CDC42BPB, CENPB,
CHD4, CHERP, CIC, CKAP5, CLPTM1, CLTC, CLUH, CMTR1, CNOT1, CNOT12, CPSF7, CTNNA1, DAG1, DCAF15, DDB1, DDX42, DHX37, DHX38, DIDO1, DNM2, DVL3, DYNC1H1, EEF2, EIF3B, EIF4G1,
EIF4H, ERF, ETF1, FAM120A, FAM168B, FBXL19, FLII, FLNA, FUBP3, GANAB, GATAD2A, GBF1, GCN1, GLYR1, GNB1, GPR107, GTF3C1, HCFC1, HDGF, HDLBP, HIRA, HMGXB3, HNRNPL, HNRNPU, HNRNPUL1,
HTT, HUWE1, HYOU1, ILF3, INCENP, INPPL1, INTS1, IPO7, ISY1-RAB43, KDM3B, KDM5C, KHSRP, KIFC1, KPNB1, LARP1, LASP1, LMNB1, LMNB2, LONP1, LRRC59, MCM3AP, MFN2, MINK1, MLEC, MOGS,
MPRIP, MTOR, MYH9, MYO1C, NACC1, NCAPD2, NCOR2, NDST1, NELFB, NEURL4, NFE2L1, NIBAN2, NOMO1, NOP9, NPLOC4, NUMA1, NUP153, NUP205, PBX2, PCNX3, PHRF1, PICALM, PIEZO1, PIP5K1A, PKM,
PLCB3, PLCG1, PLXNB2, POLR2A, POM121, PRKCSH, PRKDC, PRPF19, PRPF8, PRRC2A, PRRC2B, PSMD3, PTBP1, PTPA, PTPN11, PTPN23, RAB35, RAD23B, RANGAP1, REXO1, RNF40, SBF1, SCAF1, SCRIB, SDF4,
SEC16A, SEC61A1, SENP3, SEPTIN9, SKI, SLC39A7, SLC4A2, SLC7A1, SMG5, SMPD4, SNRNP200, SP1, SRCAP, SREBF2, SRRM2, SSRP1, STRN, STRN4, SUPT6H, SZRD1, TAF15, TAOK2, TBC1D9B, TCF20, TLN1,
TMEM63B, TRAF7, TRAPPC10, TRIM28, TRIO, TRIP12, TRRAP, U2AF2, UBA1, UBE3C, UBP1, UBQLN1, UBR4, UBTF, UPF1, USP19, USP5, VARS1, WDR1, YBX1, YKT6, ZC3H7B, ZDHHC5, ZFP91, ZNF664
